Organism: Homo sapiens
Source: miEAA, miRWalk GO mature

microRNAs (8):
hsa-miR-222-3p, hsa-miR-17-5p, hsa-miR-548b-3p, hsa-let-7d-5p, hsa-let-7b-5p, hsa-miR-124-3p, hsa-miR-193b-3p, hsa-miR-1-3p

microRNA set: GO0070221 sulfide oxidation using sulfide:quinone oxidoreductase
